# Entry Of Influenza Virion Into Host Cell Via Endocytosis

Organism: Homo sapiens
Source: Enrichr library Reactome Pathways 2024
Set type: genes taking part in a curated pathway
Resource: https://reactome.org/download-data

Genes (10):
- BLOC1S6 (biogenesis of lysosomal organelles complex 1 subunit 6)
- CLTA (clathrin light chain A)
- CLTC (clathrin heavy chain)
- HA
- M
- NS
- PB2
- PBRM1 (polybromo 1)
- PNP (purine nucleoside phosphorylase)
- XK (X-linked Kx blood group antigen, Kell and VPS13A binding protein)
